EBAFb complex
Homo sapiens, Harmonizome dataset CORUM Protein Complexes

Link: http://mips.helmholtz-muenchen.de/genre/proj/corum/complexdetails.html?id=1239
Set type: protein complex
Association: protein-protein complex associations from curated complexes
Measurement: association by literature curation

Genes (10):
SMARCA4, MLLT1, ARID1B, ACTL6A, SMARCD1, SMARCC2, SMARCE1, SMARCD2, SMARCB1, SMARCC1
